# epithelial cell morphogenesis involved in placental branching

Organism: Rattus norvegicus
Source: Gene Ontology annotations
Aspect: biological process
Evidence codes: ISO sequence orthology

The change in form (cell shape and size) that occurs when a trophoblast cell elongates to contribute to the branching of the placenta.

Genes annotated directly (3):
- Grhl2 (grainyhead-like transcription factor 2): acts upstream of or within, ISO
- Spint2 (serine peptidase inhibitor, Kunitz type, 2): acts upstream of or within, ISO
- St14 (ST14 transmembrane serine protease matriptase): acts upstream of or within, ISO

Identifier: GO:0060672
Parent terms: is a epithelial cell morphogenesis; is a embryonic morphogenesis; part of branching involved in labyrinthine layer morphogenesis; part of epithelial cell differentiation involved in embryonic placenta development
